# long-chain fatty acyl-CoA binding

Organism: Homo sapiens
Source: Gene Ontology annotations
Aspect: molecular function
Evidence codes: IDA direct assay; IEA electronic annotation

Binding to a long-chain fatty acyl-CoA, any derivative of coenzyme A in which the sulfhydryl group is in a thioester linkage with a long-chain fatty-acyl group. A long-chain fatty acid has an aliphatic tail containing 13 to 22 carbons.

Genes annotated directly (5):
- ACOT7 (acyl-CoA thioesterase 7): enables, IDA PMID:10578051
- DBI (diazepam binding inhibitor, acyl-CoA binding protein): enables, IDA (has input palmitoyl-CoA) PMID:21079819
- FABP1 (fatty acid binding protein 1): enables, IEA
- PNPLA3 (patatin like domain 3, 1-acylglycerol-3-phosphate O-acyltransferase): enables, IDA (has input oleoyl-CoA; has input linoleoyl-CoA; has input arachidonoyl-CoA; has input palmitoyl-CoA) PMID:22560221; IEA
- SCP2 (sterol carrier protein 2): enables, IDA (has input stearoyl-CoA; has input palmitoyl-CoA; has input oleoyl-CoA) PMID:17418802

Identifier: GO:0036042
Synonyms: long-chain fatty acyl-coenyme A binding
Parent terms: is a fatty-acyl-CoA binding
